Lymphoblastoid BTO:0000773 X126.126 HM38.GM12878
Homo sapiens, Enrichr library ProteomicsDB 2020

Set type: proteins with high abundance in a cell line or tissue by mass spectrometry
Resource: https://www.proteomicsdb.org/

Genes (774):
AAGAB, AAMP, ABI1, ACOX3, ACTL6A, ADAP1, ADAT1, ADNP, ADO, AFTPH, AGMAT, AHDC1, AKAP17A, ALG8, ANAPC7, ANKHD1, ANKLE2, ANKRD11, ANKRD44, ANKRD52, APC, AQR, ARC, ARCN1, ARFGAP1,
ARFGEF2, ARHGAP11A, ARHGAP27, ARHGAP30, ARHGAP31, ARHGAP39, ARID3A, ARIH1, ARMC8, ARMCX3, ARPC5L, ARPP19, ASCC3, ASH2L, ATAD2, ATAD2B, ATF7IP, ATP6V1C1, ATPAF2, ATRX, AUP1, AURKA, AVEN, AVL9, B3GAT3,
BARD1, BAZ1A, BAZ1B, BCOR, BECN1, BLMH, BLNK, BPTF, BRAF, BRAT1, BRD2, BSDC1, BTAF1, BTLA, BUB1, C18ORF21, C18orf32, C1orf174, C6orf47, CALCOCO2, CAMSAP1, CAPN7, CASP10, CASP4, CASP9,
CASZ1, CBFA2T2, CC2D1A, CC2D1B, CCDC134, CCDC137, CCDC28B, CCDC59, CCDC61, CCDC86, CCDC88B, CCDC88C, CCDC9, CCDC97, CCNA2, CCNB1, CCR10, CD180, CD22, CD27, CD2AP, CD2BP2, CD38, CD79A, CD86,
CDC37L1, CDCA2, CDCA7, CDCA8, CDK9, CDKAL1, CELF2, CEP43, CEP97, CERS4, CERS6, CGGBP1, CHAC2, CHAF1B, CHAMP1, CHD2, CHD3, CHERP, CHSY1, CHTF18, CIB1, CIC, CIRBP, CLASP1, CLASP2,
CLASRP, CLCC1, CLIC6, CLIP2, CMTM6, CNOT8, COG2, COMMD1, COMMD3, COMMD7, COMMD8, COPS5, CREBBP, CRTC2, CSNK2A2, CSPP1, CTDSP1, CTDSPL2, CTNNBL1, CUL4B, CWC27, CWF19L1, DCAF13, DCP1A, DCP1B,
DCP2, DCTN6, DDHD1, DDX19B, DDX23, DDX52, DENND4A, DHX33, DHX37, DHX57, DHX8, DIS3L2, DMXL1, DNAJB14, DNAJB2, DNMT1, DOK1, DOLPP1, DPAGT1, DPF2, DPH1, DRAP1, DSN1, DTX2, DTX3L,
DUSP12, EARS2, EBI3, ECHDC1, EEF2K, EHBP1L1, EIF2B5, EIF4ENIF1, ELAC2, ELK1, ELP4, EMB, EMC8, EML2, EPC1, ERCC5, ERGIC3, ERI3, ERLEC1, ERO1B, ETV6, EVI5, EXOC3, EZH2, FAAP100,
FAM111B, FAM120A, FAM193A, FANCI, FARS2, FBXO11, FBXO28, FBXO3, FBXO38, FCER1G, FCHSD2, FHIP2A, FHIT, FLI1, FNBP4, FOXK2, FPGS, FRYL, FSAF1, FTO, FXR2, FXYD2, GATB, GBP4, GBP5,
GEMIN5, GEMIN8, GGA3, GIMAP6, GLCCI1, GLMN, GMEB2, GNG7, GOLGA3, GOLGB1, GPATCH1, GPCPD1, GPR15, GRAP, GRIPAP1, GRM1, GRSF1, GSK3A, GTF2B, GTF2E2, GTF2H1, GTF2IRD1, GTF3C3, GTF3C5, GTPBP3,
GUF1, GXYLT1, GZF1, HAUS7, HAX1, HBS1L, HDAC6, HELLS, HERC2, HERPUD1, HIRA, HLA-DOB, HLA-E, HMOX1, HNF1B, HNRNPA0, HPS3, HPS6, HSDL2, HTRA2, HUS1, HYCC1, IBTK, ICAM2, IFI44,
IFIH1, IGHMBP2, IGHV1-2, IKBKB, IKZF1, IL3RA, INPP1, INPP5B, INPP5K, INTS11, INTS2, INTS6, IPO13, IRAG2, IRF9, ISG20L2, ITGA4, ITGB1BP1, ITGB8, ITPR2, JADE2, JMY, JUNB, KANSL2, KATNA1,
KCNN4, KDM3B, KDM4C, KDM6A, KGD4, KIF13A, KIF15, KIF3B, KIFC1, KLF13, KLF16, KRI1, KRR1, KTN1, L3MBTL3, LANCL2, LARP4B, LARP6, LATS1, LEO1, LEPROTL1, LGALS8, LIMK1, LMTK2, LPCAT3,
LPCAT4, LPGAT1, LRCH3, LRRC41, LTV1, LY75, LYAR, LYST, MACF1, MAF1, MAN1A2, MANSC1, MAP1S, MAP2K4, MAP2K7, MAP3K7, MAP4K1, MAPK12, MBLAC2, MCEE, MED1, MED10, MED12, MED14, MED20,
MED6, MEN1, METTL17, METTL18, MFAP1, MIEF1, MIMS1, MIS12, MIS18BP1, MITD1, MKI67, MLLT6, MON1B, MPC2, MPHOSPH8, MRPL13, MRPL2, MRPL32, MRPL47, MRPS11, MRPS14, MRPS18B, MRRF, MT-ND5, MTMR3,
MTPAP, MYEF2, MYO5A, MYO9B, N4BP1, NADSYN1, NARS2, NBAS, NBN, NBR1, NCAPG, NCAPH, NCOA3, NCOA7, NCOR2, NDE1, NDEL1, NEDD4L, NEDD9, NELFCD, NEMF, NFRKB, NFYA, NIN, NIPBL,
NOC3L, NOM1, NPRL3, NR3C1, NSD1, NSD2, NSL1, NSMCE2, NSMCE4A, NSUN5, NUB1, NUDT4, NUFIP1, NUP50, NUP88, NUSAP1, OGDH, OMA1, ORAI1, ORC3, ORC6, ORMDL3, OSBPL3, PABIR2, PAF1,
PCCB, PDF, PEX16, PEX19, PHAX, PHC3, PHF12, PHF14, PHF21A, PHF8, PHRF1, PI4K2A, PI4K2B, PI4KB, PIEZO1, PIP4K2C, PIP5K1A, PLAA, PLEKHA2, PLEKHF2, PLEKHM1, PLEKHO1, PLIN2, PLRG1, PLSCR1,
PLXNA2, PNPLA4, POLB, POLD3, POLDIP3, POLI, POLR1A, POLR1B, POLR2A, POLR2G, POLR3B, POM121C, PPFIBP2, PPP1R9B, PPP2R2A, PPP2R5A, PPP2R5D, PPP3CB, PPP3R1, PPP5C, PPP6R3, PREX1, PRIM1, PRKACA, PRPF18,
PRPF3, PRRC2A, PRRC2C, PSMG3, PTP4A1, PTPN2, PUS1, PWP1, PWWP2A, QRSL1, QTMAN, RAB3GAP1, RAB3GAP2, RABGEF1, RABGGTA, RABL3, RAD1, RAD17, RAE1, RAF1, RAI1, RALB, RANBP9, RANGRF, RASSF5,
RBBP5, RBBP6, RBM10, RBM12B, RBM15, RBM19, RBM25, RBM28, RBM4B, RCL1, RCOR3, RELB, REST, RFC1, RFFL, RFX5, RFXAP, RGL2, RGS19, RGS3, RHBDF2, RIMOC1, RIPK3, RLF, RNF10,
RNF113A, RNF146, RNF181, RNF34, RNGTT, RPAP3, RPUSD2, RPUSD4, RRBP1, RRM2, RRN3, RRP1B, RRP7A, RRP8, RSBN1, RSRC1, RUFY1, SACS, SAFB2, SCRN3, SCYL3, SEC14L1, SEC16A, SEC22A, SEC23B,
SEC24A, SEC24B, SEC63, SEL1L, SELENOK, SELENOT, SENP1, SENP6, SESN2, SETD1A, SH3BP1, SH3GLB2, SHCBP1, SIK2, SIPA1L1, SIPA1L3, SIRT7, SKIC3, SLAIN2, SLC12A6, SLC17A5, SLC1A1, SLC1A3, SLC25A15, SLC25A46,
SLC26A6, SLC29A1, SLC35F2, SLC43A2, SLC4A1AP, SLC5A3, SLC7A11, SLFN5, SLK, SMARCAL1, SMARCC2, SMARCD2, SMC6, SMG1, SMG6, SMG9, SMPD2, SNAPIN, SNF8, SNX1, SNX14, SNX15, SNX17, SNX20, SNX25,
SNX29, SNX8, SORL1, SPAG5, SPAG9, SPAST, SPC25, SPDL1, SPEN, SPG11, SPIN1, SPOUT1, SPTLC2, SPTY2D1, SRCAP, SREBF2, SREK1, SRF, SRP19, SSBP3, ST6GAL1, STARD13, STK17A, STK3, STK4,
STRBP, STX12, STX8, STXBP3, SUGT1, SURF2, SUZ12, SYNE2, SYVN1, TAF5, TAOK3, TARBP2, TBC1D10C, TBC1D15, TBC1D20, TBCC, TBX3, TENT4B, TEP1, TERF2, TFB2M, TFDP1, THG1L, THOC2, THOC7,
TLE3, TLK2, TM7SF2, TMBIM6, TMC6, TMC7, TMEM126A, TMEM126B, TMEM131L, TMEM167A, TMEM41A, TMEM68, TMEM9B, TNFRSF13B, TNFRSF8, TNFSF14, TNIK, TNIP1, TNRC18, TNRC6A, TNRC6C, TOE1, TOMM40L, TOP3B, TOR3A,
TOX4, TPCN1, TRAF2, TRAF4, TRAPPC1, TRAPPC11, TRAPPC5, TRAPPC9, TRERF1, TRIM21, TRIM32, TRIM38, TRIM56, TRIP4, TSPYL3, TSPYL5, TSR2, TTC21B, TTC5, TTC7A, TTF2, TTI2, TTK, TUBGCP3, TUBGCP4,
TUBGCP5, TUBGCP6, TUT7, TYK2, UBAP1, UBAP2, UBE2G2, UBE2O, UBE3C, UBIAD1, UBR1, UBR7, UHRF1, UHRF2, UPF2, URB2, USP1, USP13, USP15, USP16, USP19, USP3, USP4, USP40, USP48,
USP8, UTP11, UTP14A, UTP15, VAV1, VAV2, VEZF1, VPS11, VPS13C, VPS39, VPS45, VPS72, VWA5B1, WAPL, WARS2, WBP4, WDR26, WDR4, WDR55, WDR76, WDR89, WNK1, WTAP, WWP2, XPC,
XPNPEP3, XRN1, YEATS4, YTHDC2, ZBTB2, ZC3H11A, ZC3H8, ZC3HC1, ZCCHC17, ZCCHC4, ZCCHC7, ZFP91, ZFYVE26, ZMAT2, ZMIZ2, ZMYM4, ZNF24, ZNF281, ZNF346, ZNF384, ZNF592, ZNF622, ZNF638, ZW10
